Organism: Homo sapiens
Source: Harmonizome dataset Rummagene Transcription Factor Associations 2026
Set type: transcription factor
Association: gene-transcription factor associations from automated text-mining of biomedical literature
Measurement: association by text-mining

Genes (31):
- MST1 (macrophage stimulating 1)
- MT1M (metallothionein 1M)
- MMP24 (matrix metallopeptidase 24)
- MMP16 (matrix metallopeptidase 16)
- MTAP (methylthioadenosine phosphorylase)
- MSLN (mesothelin)
- MSH6 (mutS homolog 6)
- MMP13 (matrix metallopeptidase 13)
- MMP26 (matrix metallopeptidase 26)
- MPRIP (myosin phosphatase Rho interacting protein)
- MMP9 (matrix metallopeptidase 9)
- MTDH (metadherin)
- MSH3 (mutS homolog 3)
- MMP12 (matrix metallopeptidase 12)
- MLH1 (mutL homolog 1)
- MTA1 (metastasis associated 1)
- MRE11 (MRE11 double strand break repair nuclease)
- MTA2 (metastasis associated 1 family member 2)
- MLEC (malectin)
- MMP3 (matrix metallopeptidase 3)
- MNT (MAX network transcriptional repressor)
- MTA3 (metastasis associated 1 family member 3)
- MMP15 (matrix metallopeptidase 15)
- MMP1 (matrix metallopeptidase 1)
- MPL (MPL proto-oncogene, thrombopoietin receptor)
- MSH2 (mutS homolog 2)
- MRPS2 (mitochondrial ribosomal protein S2)
- MMP2 (matrix metallopeptidase 2)
- MSMO1 (methylsterol monooxygenase 1)
- MRC1 (mannose receptor C-type 1)
- MMP14 (matrix metallopeptidase 14)

Set: PMC11648501-evcna-2-3-202-SupplementaryMaterials.pdf-48-MIXL1_MIXL1
Study: PMC11648501
